Organism: Homo sapiens
Source: CellMarker 2.0
Tissue: Liver
Condition: Cholangiocarcinoma

Marker genes (1):
- COL1A1 (collagen type I alpha 1 chain): experiment (PMID 35219893)

Cell type: Fibroblast, Liver, Cholangiocarcinoma
Cell Ontology: CL:0000057
Papers: Single-cell Transcriptomic Architecture Unraveling the Complexity of Tumor Heterogeneity in Distal Cholangiocarcinoma. Cellular and molecular gastroenterology and hepatology 2022 (PMID 35219893)
